Organism: Mus musculus
Source: Gene Ontology annotations
Aspect: cellular component
Evidence codes: IEA electronic annotation; ISO sequence orthology

Genes annotated directly (4):
- Max (Max protein): part of, IEA; ISO
- Mnt (max binding protein): part of, IEA; ISO
- Mxi1 (MAX interactor 1, dimerization protein): part of, IEA; ISO
- Mxd1 (MAX dimerization protein 1): part of, ISO

GO term: Mad-Max complex
A transcriptional repressor complex that consists of a heterodimer of the bHLH-ZIP proteins Mad and Max.
Identifier: GO:0070443
Parent terms: is a RNA polymerase II transcription repressor complex
